PMC7754005 F2
Homo sapiens, Enrichr library PFOCR Pathways 2023

Study: PMC7754005
Set type: genes read from a pathway figure of a published paper
Resource: https://pfocr.wikipathways.org/

Genes (9):
AQP7, CPT2, FABP3, ILK, LPL, PLTP, PPARA, UBC, UCP1
